Organism: Bos taurus
Source: Gene Ontology annotations
Aspect: molecular function
Evidence codes: IBA biological aspect of ancestor; IEA electronic annotation; ISS sequence or structural similarity

Genes annotated directly (2):
- HK3 (hexokinase 3): enables, IBA
- HK1 (hexokinase 1): enables, IBA; ISS; IEA

GO term: mannokinase activity
Catalysis of the reaction: ATP + D-mannose = ADP + D-mannose 6-phosphate.
Identifier: GO:0019158
Parent terms: is a hexokinase activity
